sulfuric ester hydrolase activity
Homo sapiens, miEAA, miRPathDB GO Molecular function mature

microRNAs (1):
- hsa-miR-7848-3p
